# aromatase excess syndrome

Organism: Homo sapiens
Source: DISEASES (Jensen lab), knowledge channel; confidence from 1 to 5

A reproductive system disease characterized by increased extraglandular aromatization of steroids resulting in heterosexual precocity in males and isosexual precocity in females, and has material basis in autosomal dominant inheritance of fusion of the aromatase gene (CYP19A1) with various partners, brought about by translocations and resulting in gain of function of the CYP19A1 gene.

Genes annotated directly (1):
- CYP19A1 (cytochrome P450 family 19 subfamily A member 1): confidence 5, MedlinePlus

Identifier: DOID:0090122
Synonyms: AEXS; aromatase deficiency; familial gynecomastia; familial gynecomastia, due to increased aromatase activity; familial hyperestrogenism; female pseudohermaphroditism due to placental aromatase deficiency
Parent terms: is a gynecomastia; is a reproductive system disease; is a inherited metabolic disorder
